Organism: Drosophila melanogaster
Source: GTRD 18.06
Method: at least one ChIP-seq meta-cluster of the factor in the promoter, -1000 to +100 bp from the transcription start site

Bound genes (699):
CG11837 CG8249 emc Atg8a Apc lncRNA:CR45571 CG32318 mir-9388 Or92a CG34301 CG33172 Arc42 BTBD9 lncRNA:CR45365 Chrac-14 lncRNA:CR43700 Gr64e Asator CG17991 dmpd Sox14 fz2 Ciao1 Tcs3 CG8135
PIG-V CG3857 hob CG44286 CG32695 Flo2 CG43645 Egfrap Lamtor4 mt:tRNA:Leu-TAA Jon65Ai Adhr CG12883 GstE4 CG33995 Tdh CG30010 CG8839 lncRNA:CR44638 CG34190 CG5592 Octbeta2R CG6225 Arp6 tRNA:Val-CAC-2-3
ppk17 CG13028 awd ftz RPA1 CG16953 CG32302 CG33306 Sod2 Doa CG31516 lncRNA:CR46041 CG8329 slgA AhcyL1 CG14191 CG42718 CG5892 Achl CG8034 CG11241 lncRNA:CR45819 Dolk botv Cht6
mfrn hdly CG43149 Polr2M Obp50a RpLP1 Prx3 lncRNA:CR45409 TfIIFbeta p47 CG44000 EcR mt:ND5 CG9588 mt:CoII lncRNA:CR46336 ALiX hiw CG42700 Pisd CG33225 CG3386 mir-3641 br mor
CG1161 CG6553 CG14194 whip Ntan1 lncRNA:CR46214 CG43402 Lfg lola CR46027 CG33298 Rbp1 asRNA:CR45152 sncRNA:157 CG7685 CG15375 lncRNA:CR44761 lncRNA:CR45657 Arp1 lncRNA:CR44701 PolA1 Mapmodulin Cpr56F tho2 CG45092
eEF1alpha2 Gr58b fy PGRP-LB CG14644 CG11703 Nup98-96 CG1233 CG18335 SCOT Ku80 Glyat CG3700 lolal CG14963 CG15022 lncRNA:CR44495 dve twi CG1910 mir-955 CROT CG45263 Pcyt1 Pgi
Prim2 COX7AL Rcd6 CG4945 Brd8 lncRNA:CR45963 CG43221 CG34138 CG31445 asRNA:CR44293 Menl-2 CG30098 mt:tRNA:His-GTG CG43342 Nsun2 Cpr47Ea CNT2 spo tRNA:Lys-CTT-1-12 chk CG34178 lncRNA:CR43904 CR15821 CG17807 CG11585
CG6231 CG32280 Osbp asRNA:CR43477 mspo Rpe CG44001 CG1724 asRNA:CR43979 CR40354 asRNA:CR45812 CG14913 CG13931 asRNA:CR46029 CG6701 CG15117 CG9372 su(f) CG11382 Arms lncRNA:CR44204 CG30037 Bulli Rcd4 CG43050
Ppn tRNA:Cys-GCA-1-3 BBIP1 Blimp-1 CDase lncRNA:CR43918 tyf APC10 lncRNA:CR45687 CkIIalpha-i3 sncRNA:430t lncRNA:CR45656 Rab7 idc Zasp52 CG12911 Gpdh1 lncRNA:CR42862 scaRNA:MeU2-48 lncRNA:CR45252 Acp62F spas Ance-2 CG3734 lncRNA:CR45821
CG43116 CG32591 CCAP-R CG1354 Pten rept exu Dyro Pka-C2 Drip CG9590 Trc8 maf-S CG32450 CG13843 Ir56c CG34409 mino Indy Menl-1 CG7518 BomS3 RhoGAP100F CG31360 lncRNA:CR45320
Dbx Ctf4 CG11052 mir-9375 CG3505 CG5346 tRNA:Val-TAC-1-2 CG34133 CG14627 AstA-R2 Tfb5 mt:tRNA:Gly-TCC Cyp6a2 mRpL9 CG43689 Apoltp caup CenB1A TppII CG14395 CG10914 Atox1 Wnt5 lncRNA:CR45742 Sgs1
Patsas Oseg4 CG12398 psq Slmap CG32299 CG14864 CG3719 CG11127 CG30479 asRNA:CR44304 Samuel galla-1 D1 Pi3K68D CG17141 fru CG11334 Samtor lncRNA:CR43882 CG14220 grass asRNA:CR44818 AdipoR ana3
lncRNA:CR43682 Pepck2 Fa2h Ns3 frma CR30409 BomT2 scaf6 CG13226 HDAC11 l(2)gd1 lncRNA:CR45433 His-Psi:CR33805 CG11307 CG34377 Mpp6 Arp53D CG13712 lncRNA:CR44564 Adh mir-4912 Spt3 Btk RhoGEF3 CG42272
CG34105 CG5445 ThrRS scpr-C tRNA:Cys-GCA-2-1 CG31917 Spn100A Osi8 CG2972 FBgn0284250 lncRNA:CR43492 fdl Agpat2 Sys1 FBgn0265180 NT1 Cpr23B CG9346 DIP-alpha lncRNA:CR42836 CG31759 lncRNA:CR45345 Tektin-C CG31381 CG11333
Hil CG30460 Vps26 CG12391 Pex13 CG31262 shep lncRNA:CR44369 Cyp4ad1 CG12491 CG10237 CD98hc CG11562 Tip60 CG12674 Pgam5 CG16775 mam CG8067 Or22c Tsp42Ep HIP Hnf4 GCS2beta RhoGDI
CG13443 lncRNA:CR44665 Mcm2 ana1 CG1946 lncRNA:CR44221 CG14280 asRNA:CR42254 Pgant4 BigH1 CG33281 scaf Hsp110 Obp84a Gr63a asRNA:CR43472 CG30283 asRNA:CR42742 CG3635 Pal1 CG14478 cora Pcp CG8032 CG10909
fidipidine CkIalpha pav CG9068 CG10444 mbc aralar1 Ltn1 CtsL1 Obp19d Mef2 lncRNA:CR43627 CG4004 CG13488 pyx asRNA:CR44653 lncRNA:CR45510 SMC5 Dop2R asRNA:CR45872 UQCR-11 Sfmbt CG14480 Epp Hex-C
CG43693 His-Psi:CR31614 CG4313 asRNA:CR43889 dop CG43190 S2P CG6171 orb kra Cpr76Bc FucTD GstD11 CG17196 CG14752 Cks85A Vha100-2 mir-2c CG15198 Rpp25 tum GNBP-like3 lncRNA:CR44991 Rh5 mir-317
Men-b CG4998 CG12091 lncRNA:CR44294 CG14636 dnd CG10254 14-3-3zeta hoe2 mus201 Akt mt:tRNA:Ser-TGA AspRS CG11741 Mtmr6 kis CG33483 Vang sol tRNA:Asp-GTC-1-11 CarT mt:tRNA:Pro-TGG lncRNA:CR44473 Os-C CG42831
CG34112 sgl cpx CG33654 lncRNA:CR45369 FBgn0050497 Cmtr1 CG17327 mt:ND3 CG18262 CG12877 CG3032 Spt7 CG9826 asRNA:CR45829 mir-13a CG42764 CG3301 CG3119 tRNA:Gly-GCC-1-11 lncRNA:CR44699 FipoQ Mpc1 fu Hex-t1
Rpi tant CG44194 sim CG9630 ReepA FBgn0052226 Psa CG33798 CG7650 CG18233 Pvf3 snoRNA:nop5-x16-a CG33768 Dscam1 CG34211 Acp63F CG13919 blp apt Polr3B Hph kuz rasp Cyp305a1
Exn Strn-Mlck lncRNA:CR46073 CG34177 CG34011 sage salm mt:CoIII CG15814 CG30393 Vha100-1 CG15651 lncRNA:CR45826 pll CG42233 Cdc5 TfIIFalpha Arv1 Obp50c CG14658 Ude Peritrophin-15a Muc91C Pdrg1 tun
Atx2 djl btn Obp50b CG31661 ro CG12914 Son CG32834 mir-9376 CG5984 CG4884 CG5002 CG10205 Gdh CG12934 Mlf angel CG15080 CG1773 CG32425 Sur CG11089 mtd yin
snky lncRNA:CR43912 mir-1007 CG7236 Vps13 Ibf2 CG10062 lncRNA:CR46220 AlaRS B4 Mes2 Gr64d cyp33 CG17290 CAP Jon25Bii Dp CG13127 mil Ptpmeg2 bel TwdlT PIG-Q Nadk1b CG33233
CG9098 FBgn0266526 Lrrk Fkbp12 Cralbp Bacc asRNA:CR43159 PCB Gcn5 CG33928 trv lncRNA:CR44178 ND-B14 NaPi-T AIF Tmem63 CG33229 CG33769 aux DAT bond grn mRpL46 Alp10 CG13318
Srrm234 Maf1 FBgn0259822 CG6621 Nepl14 Zip99C asRNA:CR44896 Sac1 Xrp1 CG32813 eRF1 mt:tRNA:Lys-CTT Doc1 tRNA:Arg-TCT-3-1 RhoBTB TORIP lncRNA:CR44660 Optix Obp19c subdued CG42741 Moe Nhe3 mir-219 Or42a
CG3625 CG18467 cnc CG5646 Cyp4d8 CG12535 Rif1 CG7914 Gr28a asRNA:CR45209 Elo68beta CAH9 CG18135 krimp CG12147 His2A:CG33865 NAT1 CG10035 CG32447 asRNA:CR44976 nAChRalpha6 ACOX1 gro Gr58a AGO1
CG3587 CR43688 CG17192 Ccdc58 CG13062 CG34116 asRNA:CR44062 asRNA:CR46055 asRNA:CR45686 CG3065 lncRNA:CR45681 CG14795 CG32440 mt:ND4L drd CG17239 lncRNA:CR44305 Atg2 CG14739 AANATL4 Dnaaf3 alpha-Est1 Srp54 nht

Factor: Dp1 (Dodeca-satellite-binding protein 1)
